Organism: Homo sapiens
Source: miEAA, miRPathDB GO Biological process mature

microRNAs (2):
hsa-miR-1-3p hsa-miR-206

microRNA set: pentose-phosphate shunt oxidative branch
